Organism: Caenorhabditis elegans
Source: WormBase phenotype annotations

Genes whose perturbation gives this phenotype (4):
- ace-1: (allele) WBPaper00001039
- ace-2 (Carboxylic ester hydrolase): (allele) WBPaper00001039
- ace-3 (Carboxylic ester hydrolase): (allele) WBPaper00001039
- ace-4 (Carboxylic ester hydrolase): (allele) WBPaper00001039

Phenotype: acetylcholinesterase activity variant
Any variation in the measured levels of acetylcholinesterase (AChE) activity compared to control animals.
Identifier: WBPhenotype:0001987
Synonyms: acetylcholinesterase class activity variant
Parent terms: is a enzyme activity reduced
